GO term: protein repair
Species: Arabidopsis thaliana
Database: Gene Ontology annotations
Description: The process of restoring a protein to its original state after damage by such things as oxidation or spontaneous decomposition of residues.
Identifier: GO:0030091
Parent terms: is a protein metabolic process
Child terms with annotated genes: photosystem II repair (15); protein deglycation (1)
Aspect: biological process
Evidence codes: IEA electronic annotation; TAS traceable author statement

Genes annotated directly (2):
- PIMT1 (protein-l-isoaspartate methyltransferase 1): involved in, TAS PMID:21076691; IEA
- PIMT2 (protein-l-isoaspartate methyltransferase 2): involved in, TAS PMID:21076691; IEA

Genes annotated directly: involved in, IEA (9):
MSRB1 MSRB5 MSRB2 MSRB3 MSRB6 MSRB4 MSRB9 MSRB8 MSRB7

Further genes annotated to more specific terms (16):
- DEG1 (DegP protease 1)
- DEG5 (DEGP protease 5)
- APE1 (acclimation of photosynthesis to environment)
- DEG2 (DEGP protease 2)
- PSB27 (photosystem II family protein)
- DEG8 (Trypsin family protein with PDZ domain-containing protein)
- ZKT (protein containing PDZ domain, a K-box domain, and a TPR region)
- AT3G61080 (Protein kinase superfamily protein)
- AT1G54500 (Rubredoxin-like superfamily protein)
- LPA19 (photosystem II 11 kDa protein-like protein)
- TAAC (thylakoid ATP/ADP carrier)
- LQY1 (DnaJ/Hsp40 cysteine-rich domain superfamily protein)
- VAR2 (FtsH extracellular protease family)
- AT4G02530 (chloroplast thylakoid lumen protein)
- TLP18.3 (thylakoid lumen 18.3 kDa protein)
- FTSH1 (FTSH protease 1)
